GO term: guanine salvage
Species: Escherichia coli K-12
Database: Gene Ontology annotations
Description: Any process that generates guanine, 2-amino-6-hydroxypurine, from derivatives of it without de novo synthesis.
Identifier: GO:0006178
Parent terms: is a purine nucleobase salvage; is a guanine biosynthetic process
Aspect: biological process
Evidence codes: IBA biological aspect of ancestor

Genes annotated directly (1):
- hpt (hypoxanthine phosphoribosyltransferase): involved in, IBA
